# spermatogenic failure 80

Organism: Danio rerio
Source: Alliance of Genome Resources disease annotations
Evidence codes: IEA electronic annotation

A spermatogenic failure characterized by multiple morphologic abnormalities of the sperm flagella, resulting in reduced or absent progressive sperm motility, that has material basis in homozygous mutation in the DRC1 gene on chromosome 2p23.3.

Associated genes (1):
- drc1 (dynein regulatory complex subunit 1 homolog (Chlamydomonas)): implicated via orthology, IEA based on DRC1 (Hsa)

Identifier: DOID:0070579
Synonyms: SPGF80
Parent terms: is a autosomal recessive disease; is a spermatogenic failure
